Edaradd
Mus musculus, miEAA, miRTarBase mature

microRNAs (17):
mmu-miR-1195, mmu-miR-129-5p, mmu-miR-1971, mmu-miR-1981-5p, mmu-miR-208a-5p, mmu-miR-3067-5p, mmu-miR-3089-5p, mmu-miR-3101-5p, mmu-miR-329-3p, mmu-miR-362-3p, mmu-miR-466f, mmu-miR-466f-3p, mmu-miR-467e-5p, mmu-miR-467h, mmu-miR-5129-5p, mmu-miR-669n, mmu-miR-693-3p
